GO term: axonemal microtubule
Species: Xenopus laevis
Database: Gene Ontology annotations
Description: A microtubule in the axoneme of a eukaryotic cilium or flagellum; an axoneme contains nine modified doublet microtubules, which may or may not surround a pair of single microtubules.
Identifier: GO:0005879
Parent terms: is a cytoplasmic microtubule; part of axoneme
Aspect: cellular component
Evidence codes: IEA electronic annotation; ISS sequence or structural similarity

Genes annotated directly (3):
- pierce1.S (piercer of microtubule wall 1 S homeolog): located in, IEA
- ift70a.S (intraflagellar transport 70a S homeolog): located in, ISS; IEA
- nme7.L (NME/NM23 family member 7 L homeolog): located in, IEA

Genes annotated directly: located in, ISS (5):
- cimip2c.S (ciliary microtubule inner protein 2C S homeolog)
- tekt4.S (tektin 4 S homeolog)
- cfap20.S (cilia and flagella associated protein 20 S homeolog)
- cimip2b.S (ciliary microtubule inner protein 2B S homeolog)
- cfap126.L (cilia and flagella associated protein 126 L homeolog)
